AP1S1 (Homo sapiens): relations recorded in MSigDB transcription factor motif sets

AP1S1 has its expression controlled by E2F1; E2F4; EGR2; MAZ; NRF1; PAX3; RB1; RFX1; SP1; TCF3; TFDP1; TFDP2.